Relations of Homo sapiens KLHL41 in MSigDB transcription factor motif sets, through Pathway Commons

KLHL41 has its expression controlled by BACH1; ESRRA; FOXD1; FOXO4; JUN; MEF2A; MYOD1; PITX2; POU6F1; REPIN1; SOX5; SRY; VDR.